Phenotype: Hyperxanthinemia
Species: Homo sapiens
Database: Human Phenotype Ontology gene annotations
Description: An increased level of xanthine in the blood circulation.
Identifier: HP:0010933
Synonyms: Increased circulating xanthine concentration
Parent terms: is a Elevated circulating purine concentration

Genes with this phenotype in their diseases (2):
- MOCOS (molybdenum cofactor sulfurase): xanthinuria type II (OMIM:603592, 5/5)
- XDH (xanthine dehydrogenase): xanthinuria type I (OMIM:278300, 4/4)
